ZNF713 (zinc finger protein 713)
Homo sapiens, DoRothEA, low-confidence levels D and E

Confidence scale: A (highest, curated) to E (lowest, predicted from motifs or co-expression)

Confidence E, positive mode of regulation (86):
KDM2B KMT5B LRRIQ1 FIRRM CSRNP3 IFT74 CFAP92 POLR3A SMARCAD1 CCDC171 CEP41 FBXL4 TSGA10 MNS1 ZFYVE16 ZNF674 FAM149B1 FAM161A SCAI DUSP19 POGZ PRPF38A RUFY3 SMARCAL1 THAP9
ZNF140 FAM227B WDR31 C22orf23 PHF14 NEK5 BPTF UNC80 SHPRH CFAP54 GPATCH2 CEP43 RCBTB2 ZNF678 TTC23L MIPOL1 STRIP1 SANBR ZBTB37 FIGNL1 UBN2 GPRASP3 KIF3A ZFYVE26 RBM4B
ZMYM4 SMAD2 ORC4 MTBP EFCAB11 CEP78 ZNF708 ALMS1 ZNF782 PUS7L ZNF846 ZNF793 MAK C2CD3 IFT38 TEX9 PCNX4 AASDH CEP135 GALK2 SENP8 TTC5 RPGRIP1L CPLANE1 MOK
ANKRD26 CCDC14 LRRC49 CCDC148 NLK MPHOSPH9 TP53BP1 ZNF300 SUPT20H FAM161B PSTK
